PRRX1 (Homo sapiens): relations recorded in curated interaction databases

PRRX1 interacts with ALX3 (BioGRID) [PMID 33961781]; CINP (IntAct/BioGRID) [PMID 32296183]; EZH2 (BioGRID) [PMID 30779601]; FKBP5 (BioGRID) [PMID 33961781]; GTF2I (BioGRID/HPRD) [PMID 9334314]; MAFF (HPRD) [PMID 11036080]; MAFG (HPRD) [PMID 11036080]; MYC (BioGRID) [PMID 35013218]; SAAL1 (BioGRID) [PMID 32296183]; SOX10 (HPRD) [PMID 16582099]; SRF (HPRD) [PMID 9334314]; SUOX (IntAct/BioGRID) [PMID 32296183]; TGFB1 (BioGRID) [PMID 34131109].
PRRX1 is in a complex with ETS1 (CORUM) [PMID 29275566]; UCHL1 (CORUM) [PMID 29339092].